Compounds and their targets, Probes & Drugs
Organism: Homo sapiens
Each line gives the genes, then the name.

ACS-1 (inhibitor; covalent) -> PD194134
ACSS2 (inhibitor; biochemical pActivity 8.35; cellular pActivity 8.35) -> example 265 [WO2019097515A1]
ACTA1 (biochemical pActivity 5.07) -> LATRUNCULIN B
ACTA1 (inhibitor; covalent) -> PD195579
ACTB (biochemical pActivity 5.7) -> PD079245
ACTG2 (biochemical pActivity 8.15); PRKCD (biochemical pActivity 4.57) -> BISTRAMIDE A
ACVR1 (biochemical pActivity 5.25; cellular pActivity 5.25) -> M4K2234NC
ACVR1 (inhibitor; biochemical pActivity 8.0); JAK2 (inhibitor; biochemical pActivity 6.0); TGFBR1 (inhibitor) -> itacnosertib
ACVR1 (inhibitor; biochemical pActivity 8.0; cellular pActivity 7.52) -> fidrisertib
ACVR1B (biochemical pActivity 7.23); TGFBR1 (biochemical pActivity 7.89; cellular pActivity 6.68) -> PF-03671148
ACVR1B (biochemical pActivity 7.25); ACVRL1 (biochemical pActivity 5.14); TGFBR1 (biochemical pActivity 7.61) -> PF-06952229
ACVR1B (biochemical pActivity 7.96); TGFBR1 (biochemical pActivity 8.17); ACVRL1 (biochemical pActivity 5.67) -> US10030004, Compound 19
ACVR1B (inhibitor; biochemical pActivity 6.19); AAK1 (inhibitor; biochemical pActivity 5.74); JAK2 (inhibitor; biochemical pActivity 6.23) -> GSK1229496A
ACVR2B (inhibitor; biochemical pActivity 5.72); PI4KB (inhibitor; biochemical pActivity 5.96); PDPK1 (biochemical pActivity 4.04) -> SKF-18355
ACVR2B (inhibitor; biochemical pActivity 5.87); PIK3CD (inhibitor; biochemical pActivity 6.69) -> GW551191X
ACVR2B (inhibitor; biochemical pActivity 6.18) -> GW582868A
ACVR2B (inhibitor; biochemical pActivity 6.35); PIP4K2C (inhibitor; biochemical pActivity 5.76); LCK (biochemical pActivity 5.48) -> GW759710A
ACVRL1 (biochemical pActivity 5.17); ACVR1B (biochemical pActivity 7.06); TGFBR1 (biochemical pActivity 7.47) -> US10030004, Compound 11a
ACVRL1 (biochemical pActivity 5.67); ACVR1 (biochemical pActivity 5.7) -> PD205591
ADA (biochemical pActivity 10.48) -> PENTOSTATIN
ADA (biochemical pActivity 4.48) -> PD016797
ADA (biochemical pActivity 5.23) -> FR-221647
ADA (biochemical pActivity 5.3); AHCY (biochemical pActivity 7.4) -> Adenosine Dialdehyde
ADA (biochemical pActivity 6.52) -> PD180970
ADA (biochemical pActivity 6.73) -> PD180984
ADA (biochemical pActivity 7.29) -> PD180982
ADA (biochemical pActivity 7.4) -> PD199534
ADA (biochemical pActivity 7.52) -> PD005037
ADA (biochemical pActivity 8.01) -> PD005035
ADA (biochemical pActivity 8.99) -> PD180972
ADA (biochemical pActivity 9.02) -> PD180980
ADA (biochemical pActivity 9.05) -> PD180976
ADA (biochemical pActivity 9.12) -> PD180978
ADA (biochemical pActivity 9.29) -> PD180974
ADA (inhibitor) -> FR230513
ADA (inhibitor) -> PD007027
ADA (inhibitor; biochemical pActivity 10.0; drug target); AMPD3 (biochemical pActivity 5.52) -> COFORMYCIN
ADA (inhibitor; biochemical pActivity 5.23) -> FR221647
ADA (inhibitor; biochemical pActivity 5.92) -> FR117016
ADA (inhibitor; biochemical pActivity 7.86) -> FR239087
